Organism: Homo sapiens
Source: Harmonizome dataset HMDB Metabolites of Enzymes
Set type: metabolite
Association: protein-metabolite associations by manual literature curation
Measurement: association by literature curation

Genes (34):
- SLC27A1 (solute carrier family 27 member 1)
- CPT1A (carnitine palmitoyltransferase 1A)
- LIPA (lipase A, lysosomal acid type)
- CES1 (carboxylesterase 1)
- APOE (apolipoprotein E)
- LIPE (lipase E, hormone sensitive type)
- APOA4 (apolipoprotein A4)
- MOGAT3 (monoacylglycerol O-acyltransferase 3)
- PLB1 (phospholipase B1)
- PNLIPRP1 (pancreatic lipase related protein 1)
- LPL (lipoprotein lipase)
- LIPC (lipase C, hepatic type)
- APOA1 (apolipoprotein A1)
- DGAT1 (diacylglycerol O-acyltransferase 1)
- APOA5 (apolipoprotein A5)
- PNPLA3 (patatin like domain 3, 1-acylglycerol-3-phosphate O-acyltransferase)
- CEL (carboxyl ester lipase)
- CPT2 (carnitine palmitoyltransferase 2)
- DGAT2 (diacylglycerol O-acyltransferase 2)
- PNLIPRP2 (pancreatic lipase related protein 2 (gene/pseudogene))
- LIPG (lipase G, endothelial type)
- MOGAT2 (monoacylglycerol O-acyltransferase 2)
- MGLL (monoglyceride lipase)
- MTTP (microsomal triglyceride transfer protein)
- CPT1B (carnitine palmitoyltransferase 1B)
- CETP (cholesteryl ester transfer protein)
- CD36 (CD36 molecule (CD36 blood group))
- APOC3 (apolipoprotein C3)
- P4HB (prolyl 4-hydroxylase subunit beta)
- PNLIP (pancreatic lipase)
- APOB (apolipoprotein B)
- MOGAT1 (monoacylglycerol O-acyltransferase 1)
- LIPF (lipase F, gastric type)
- PNPLA4 (patatin like domain 4, phospholipase and triacylglycerol lipase)

Set: TG(20:3n6/18:1(9Z)/18:3(9Z,12Z,15Z))
Link: http://www.hmdb.ca/metabolites/HMDB53778
